# Cd38 (CD38 antigen)

Organism: Mus musculus
Source: ChIP-Atlas target genes
Method: ChIP-seq peaks within 5 kb of the transcription start site, averaged over public experiments; at most 1,000 genes are listed

Genes ranked by mean peak score (8):
Tmem125, Cldn34d, Brox, Aida, Tcstv3, Ulbp3, Duxf4, Gm51573
